BCARD syndrome
Mus musculus, Alliance of Genome Resources disease annotations

A connective tissue disease characterized by bone abnormalities, including low bone mineral density, scoliosis, contractures of the fingers and other joints, prominent knees, and rare pathologic fractures; cataract and other ocular abnormalities, including high myopia, optically empty vitreous, and risk for retinal detachment; risk of arterial rupture due to vascular aneurysm or dissection; and sensorineural deafness that has material basis in homozygous or compound heterozygous mutation in the PLOD3 gene on chromosome 7q22.

Identifier: DOID:0061197
Synonyms: BCARD; BONE ABNORMALITIES, CATARACT, ARTERIAL RUPTURE, AND DEAFNESS; bone fragility with contractures, arterial rupture, and deafness; LH3 Deficiency; Lysyl Hydroxylase 3 Deficiency; PLOD3-RELATED CONDITION
Parent terms: is a autosomal recessive disease; is a connective tissue disease; is a Contracture; is a Spontaneous Rupture
Evidence codes: IEA electronic annotation

Associated genes (1):
- Plod3 (procollagen-lysine, 2-oxoglutarate 5-dioxygenase 3): implicated via orthology, IEA based on PLOD3 (Hsa)
